Organism: Aspergillus nidulans FGSC A4
Source: Gene Ontology annotations
Aspect: molecular function
Evidence codes: IBA biological aspect of ancestor; IEA electronic annotation

Genes annotated directly (1):
- ANIA_06796 (glutathione-independent methylglyoxalase): enables, IBA; IEA

GO term: glyoxalase III activity
Catalysis of the reaction: methylglyoxal + H2O = D-lactate.
Identifier: GO:0019172
Synonyms: (R)-lactate hydro-lyase; D-lactate dehydratase
Parent terms: is a hydro-lyase activity
